hsa-miR-4273
Homo sapiens, Harmonizome dataset TargetScan Predicted Conserved microRNA Targets

Link: http://www.targetscan.org/cgi-bin/targetscan/vert_70/targetscan.cgi?mirg=hsa-miR-4273
Set type: microRNA
Association: target gene-microRNA associations predicted using conserved miRNA seed sequences
Measurement: association by computational motif search

Genes (288):
MPC1 NOG PRDX1 PIAS1 SEZ6 UHRF2 TADA2B TRIM71 PRKD1 POLR3B EMC4 OPN5 EOGT RPS6KC1 EHMT1 PSME3IP1 RETREG3 MSL2 VLDLR KHSRP LARGE1 RALGPS2 ADGRL1 PCDH7 MEIS1
TMEM144 KANK2 C7 SEPTIN5 WDR1 DLG3 DNASE1L1 SGMS1 TNRC6B FCGR2B YWHAG ITPR2 HOXC4 JARID2 ITGB1BP2 KRT33B NFASC SERAC1 CDC42BPB ETV4 CORO1C FABP2 USF1 ZNF281 AK5
ZFTRAF1 MYLK ADIPOR2 ATM NFIB TLCD4 SP3 DNAJC11 PDGFA AKAP1 NOLC1 TOMM40L MSRB3 C1orf87 HOXC5 PTPRN MDGA1 CRNKL1 STRN BMP3 AKIRIN1 PDGFRA RBM12 CCDC184 NFYA
SH2D2A SDCBP2 TCF12 EDC3 QKI ISL2 STK38L PPP1R16B CHMP2B TBX5 EPHA7 FSTL4 ILDR2 ALDH9A1 PHF14 SRA1 ZSWIM6 CLCN2 BTF3L4 SLC31A1 FOXF1 ADCY9 STAC2 USF3 RABL3
SH2B3 POFUT1 NDFIP1 AGFG1 OTP ITPKB ASB2 ENY2 PRTG STIM1 CNOT6 KIF9 INSIG2 ZBTB44 SPOCK1 MSI1 VGLL4 KAT6A PRSS23 PLXNA4 NME5 SLITRK4 ADCK1 TRIM66 PACSIN1
CXADR CEPT1 NUBPL DENND5B RBM47 SYPL2 STRADA SORCS1 EIF4G3 PHLPP1 MICOS10 NKX2-2 ANKHD1 PPP1R21 SULF1 DCUN1D5 ADGRD1 SLC39A9 ZNRF1 IFT20 NPY1R DTL GRIK5 EGR2 UST
DLG1 LUZP6 LMOD3 MATR3 MTPN ENTPD1 CSNK1E UCK2 TNPO3 EFNA5 BEND4 MAP7D3 PHLDB1 EIF4H IKZF4 ARMC8 TMEM164 LINC02872 CLEC9A DIRAS2 DESI1 KLF4 HABP4 WIPI2 ZZEF1
CADM1 C10orf90 NBEA PAX6 KPNA3 SAR1A SEM1 SYP ANKRD52 PDPK1 KCNN3 FOXO1 DZIP1 RASSF8 HMGB3 ASXL1 BBOF1 EYA3 RASSF1 XKR6 TRPM6 KLF3 PRDM1 SYNJ2BP APPBP2
PPARGC1B RS1 DERL1 FZD8 CSNK2A1 MAPK1IP1L ELK4 ULK2 TRIM33 DTX4 CA12 POLR2A CPNE8 ATP6V0A2 ST8SIA2 PAG1 LINC03042 HIVEP2 GATA6 GATA4 NOVA1 GREM2 YWHAZ C22orf46P SSTR1
AEBP2 ATP1B4 PYM1 KLF12 RALGPS1 KLLN SPINDOC TMEM132B CASZ1 KPNA1 BEND3 BMPR2 STX3 SCN2B MMGT1 GRSF1 ARHGEF12 FLG2 TSHZ2 NUFIP2 GOSR1 UBL3 ABHD2 MBNL3 MBNL1
HLCS ZHX3 RTF1 GATAD2A PTPN3 TRPS1 PTGER3 PDE4D DBT TFRC CALN1 PDK3 SRGAP3 STK40 VGLL3 SIPA1L3 ZFTA CNOT6L NPTX1 HEMK1 SYT1 RLIM LDLRAD4 PHLDA1 LEPROT
SP1 SOCS4 LPP MAP3K3 IGF1R TEAD1 ONECUT2 PURB MBD2 JADE2 GDF11 VPS53 SOX6
